Organism: Homo sapiens
Source: Enrichr library Virus-Host PPI P-HIPSTer 2020
Set type: human proteins that interact, or are predicted to interact, with a virus or viral protein
Resource: http://phipster.org/

Genes (21):
- FN1 (fibronectin 1)
- CUL1 (cullin 1)
- STAT3 (signal transducer and activator of transcription 3)
- STAT1 (signal transducer and activator of transcription 1)
- BRCA1 (BRCA1 DNA repair associated)
- CD8A (CD8 subunit alpha)
- SRC (SRC proto-oncogene, non-receptor tyrosine kinase)
- BAG3 (BAG cochaperone 3)
- GRB2 (growth factor receptor bound protein 2)
- ATM (ATM serine/threonine kinase)
- VARS1 (valyl-tRNA synthetase 1)
- ICAM1 (intercellular adhesion molecule 1)
- VCAM1 (vascular cell adhesion molecule 1)
- NPM1 (nucleophosmin 1)
- CSNK2A1 (casein kinase 2 alpha 1)
- SRPK2 (SRSF protein kinase 2)
- LILRB1 (leukocyte immunoglobulin like receptor B1)
- EZR (ezrin)
- SUMO2 (small ubiquitin like modifier 2)
- PFAS (phosphoribosylformylglycinamidine synthase)
- EP300 (EP300 lysine acetyltransferase)

Gene set: Human rhinovirus A80 1D
